organelle membrane contact site
Bos taurus, Gene Ontology annotations

A zone of apposition between the membranes of an organelle with another membrane, either another membrane of the same organelle, a membrane of another organelle, or the plasma membrane. Membrane contact sites (MCSs) are structured by bridging complexes. They are specialized for communication, including the efficient traffic of small molecules such as Ca2+ ions and lipids, as well as enzyme-substrate interactions.

Identifier: GO:0044232
Synonyms: MCS
Parent terms: is a cellular anatomical structure; part of organelle
Child terms with annotated genes: mitochondria-associated endoplasmic reticulum membrane contact site (16); endoplasmic reticulum-vacuole membrane contact site (1); endoplasmic reticulum-plasma membrane contact site (7); endoplasmic reticulum-trans-Golgi network membrane contact site (3); endoplasmic reticulum-endolysosomal membrane contact site (6)
Aspect: cellular component
Evidence codes: IBA biological aspect of ancestor; IEA electronic annotation

Genes annotated directly (2):
- ATG2A (autophagy related 2A): is active in, IEA
- GRAMD2A (GRAM domain containing 2A): is active in, IBA | located in, IEA

Genes annotated directly: located in, IEA (5):
- ESYT3 (extended synaptotagmin 3)
- GRAMD1A (GRAM domain containing 1A)
- GRAMD1B (GRAM domain containing 1B)
- OSBPL1A (oxysterol binding protein like 1A)
- TCAP (titin-cap)

Further genes annotated to more specific terms (27):
- TMX2 (thioredoxin related transmembrane protein 2)
- TMCC1 (transmembrane and coiled-coil domain family 1)
- PDZD8 (PDZ domain containing 8)
- TMX1 (thioredoxin related transmembrane protein 1)
- VPS13A (vacuolar protein sorting 13 homolog A)
- FATE1 (fetal and adult testis expressed 1)
- OSBPL9 (oxysterol binding protein like 9)
- SARAF (store-operated calcium entry associated regulatory factor)
- PSEN2 (presenilin 2)
- CERT1 (ceramide transporter 1)
- OSBPL5 (oxysterol binding protein like 5)
- MBOAT7 (membrane bound O-acyltransferase domain containing 7)
- SACM1L (SAC1 like phosphatidylinositide phosphatase)
- LOC132345653 (STARD3 N-terminal-like protein)
- LTAP1 (lipid transport auxiliary protein 1)
- SELENON (selenoprotein N)
- ATG14 (autophagy related 14)
- RAB38 (RAB38, member RAS oncogene family)
- AHCYL1 (adenosylhomocysteinase like 1)
- OSBPL3 (oxysterol binding protein like 3)
- ATAD3A (ATPase family, AAA domain containing 3A)
- GRAMD1C (GRAM domain containing 1C)
- CLCC1 (chloride channel CLIC like 1)
- STX17 (syntaxin 17)
- EIF2AK3 (eukaryotic translation initiation factor 2 alpha kinase 3)
- OSBPL10 (oxysterol binding protein like 10)
- TOMM40 (translocase of outer mitochondrial membrane 40)
